Organism: Homo sapiens
Source: DSigDB
Evidence: kinase inhibitor profiling, Roche panel

Targets (4):
- FLT1 (fms related receptor tyrosine kinase 1): Ki 12.5893 nM
- KDR (kinase insert domain receptor): Ki 12.5893 nM; Ki 7.94328 nM
- RET (ret proto-oncogene): Ki 12.5893 nM; Ki 10.0 nM
- WEE1 (WEE1 G2 checkpoint kinase): Ki 2.51189 nM

Compound: Kinome_2933
